crossroads
Homo sapiens, Harmonizome dataset GeneRIF Biological Term Annotations

Set type: biological term
Association: gene-biological term associations from literature-supported statements describing functions of genes
Measurement: association by literature curation

Genes (13):
ANGPTL3, DCLRE1C, GRN, MIR146A, PPARG, PTGS2, PTX3, RNF4, SFTPD, SIRT7, SOD1, STAT3, TGM2
